Cell type: Germline, Ovary
Species: Drosophila melanogaster
Database: singleCellBase
Papers: A Progressive Somatic Cell Niche Regulates Germline Cyst Differentiation in the Drosophila Ovary
Tissue: Ovary

Markers, PMID 33340458 (1):
- vas (vasa)
